# ZNF648 (zinc finger protein 648)

Organism: Homo sapiens
Source: ChEA3 tissue library, colon
Content: genes co-expressed with the factor in samples of this tissue

Co-expressed genes (300):
CIAPIN1, SPIN2B, PMS2P7, FAM120AOS, LAMTOR1, TMEM11, RP11-599B13.6, FDX1, CIDECP1, ATP5PO, COMMD5, PRRT3, FEV, ATG5, TECR, COMMD3-BMI1, TM9SF1, BOLA2, RBKS, TMEM238L, PTGER2, KRTCAP2, P2RY6, HCG4B, CDK2AP2,
LXN, POLD4, HGH1, SLC25A38, RAB19, OCEL1, DEGS2, ZNF771, CYP39A1, WDR48, DHRSX, ARV1, NDUFA12, RP11-1021N1.1, RBM42, BTD, SSBP2, PMS2P4, ZXDA, PRR34, LEMD3, HMGN3, MPC1, ZDHHC13, AUP1,
TMPRSS4, BCL2L2-PABPN1, ABI3, TYROBP, TAB1, CISD1, SOX30, CRB3, FXYD1, PCDH19, MAIP1, TIMM10B, AGK, HCG4P7, ZNF767P, AC011513.3, RABL3, HSD17B1, RP4-613B23.5, TCN2, CXCR3, CD58, MFSD6L, TEFM, METTL25,
TNFSF10, TMEM171, SENP8, DCAF6, PDSS2, NCK1, ZSWIM4, ATP6V1G1, ACBD3, ZNHIT6, DUSP28, SCFD1, SIGIRR, HIC1, HEATR3, ABHD8, AC104532.2, PCTP, TAPBP, RNASE1, P2RY10, CRBN, RBM45, FRMD1, HCFC1R1,
TREX1, TOP3A, BOLA2B, PEX16, DPAGT1, RNLS, ACOX3, RPF1, ASCC1, C9orf152, PIK3R4, CHMP2B, ALKBH3, PLA2G10, CCL28, IL32, SGK3, MS4A4A, ZNRF2, ATOH1, SPDEF, FSAF1, RP11-404P21.8, ZNF576, ABHD13,
PRIMPOL, GALT, PRMT7, THAP3, LMBRD1, CAAP1, CASP9, IFIH1, RNF5, TSPO, TLDC2, AC138517.6, GEMIN7, RAB11B, SLC38A12, DEDD, PRR15L, SYNJ2BP-COX16, RNF146, NAA38, XCL1, BLNK, MRPS6, ACTR3C, RP11-561C5.4,
SMPDL3A, SERPINA6, NPHP3-ACAD11, TIGAR, IL10RB, TANGO2, ACAA2, SIK3, OXNAD1, HSD17B10, PIN4, CHMP6, TMEM131L, PCSK1N, RP5-862P8.3, BCL2L10, DCAKD, DHRS7B, TAPBPL, SUGT1, RP11-80H5.5, LRRC24, MAGEH1, PLSCR1, BLOC1S2,
SPATA2L, MED29, SPSB1, RWDD3, RP11-77K12.1, SNRNP40, RP11-20I23.3, PLPBP, RP11-540D14.8, RMDN2, MED19, BOLA3, MCUR1, CDK9, GLYCTK, DDX20, DTNBP1, SLC25A53, PEX14, PEDS1, MIF4GD, ZNF691, ZNF706, RABAC1, REEP4,
GFOD1, ZNF687, TMEM69, COX7B, GPR35, PLEKHB1, POLR3GL, CNKSR1, WDR20, SKIDA1, METAP1, NDUFB2, LMAN2L, NDUFB6, MED30, CTD-2006C1.13, TMSB4XP4, ABCC11, CCL8, PIGBOS1, IGHMBP2, RDH5, COMMD7, MARCHF3, NDUFA7,
TUBAL3, EMC4, PIP4P2, MARK2, SP2, C1orf210, ERICH1, NOXO1, PNPLA4, SLC35E2A, KCTD14, DHRS7, CXCL14, BBS1, SLC29A3, DNAJC15, TRIP4, C19orf53, ZNF282, TMEM185A, FCER1G, SPTSSA, TMEM143, MRPL48, SLC52A3,
CTC-487M23.8, PPIL6, NOG, STX5, INHCAP, DR1, ZNF606, PDCL, B3GNT8, CNOT11, TPST2, IMP3, ANG, MGST2, C15orf61, PIN1, PYY, PEX11B, RP11-849H4.2, GGT5, ARF3, SUPT5H, HECTD2, SSR3, HACE1,
TPM3P1, DPP3, U2AF1, CH17-270A2.2, SFN, DSCAML1, TMEM72, RRAS, TMBIM1, STAM2, TSPAN7, IQSEC2, TICAM2, SLC25A5, RPH3AL, SLC35A4, TBC1D10A, ABHD14B, SH3BGRL3, ZP3, COG1, FOLR2, SMIM11B, CCR10, CTSC
